Organism: Sus scrofa
Source: TISSUES (Jensen lab), experiments channel; confidence from 1 to 5 (part 1 of 3)
Aspect: BrendaTissueOBO

Genes annotated directly: confidence 0, Array (4305):
HRH1 BICD1 MSI2 PKN3 PLEKHS1 SLC2A5 PGAP3 S1PR2 ADAMTS8 ABHD5 CCDC39 TSSK4 HDAC10 CRYBA4 LOXL1 INPP5D SLC14A1 LRP3 DHX57 MRPL28 FBXO31 PDIA2 TTR C19orf54 NDP
GPR153 ARMC7 PLA1A HEBP2 CSNK1G1 AGTRAP DLD C1QL3 PML EMX2 LOC100622082 TOR2A RDH14 GSTM3 TTC1 RIDA ORC3 EVPL NNMT RIMS2 MED8 CMTM7 TMEM86B AQP9 DNAJC12
HEPACAM RAMP1 TBX4 LOC100620339 SOWAHB IFN-ALPHA-4 RPA1 REG4 SLC25A16 ADAMTSL1 CDC26 SGK2 FAM171B FKBP7 HOXA5 RASSF1 ALKBH6 CYP1A1 CNDP2 FIGLA TMEM242 TMEM243 KRT72 INS RERG
LZTR1 ZNF146 ANGPT4 ISM2 VPS4A ABHD3 CNDP1 SORD UBE2O HTR1B CCDC102A ATIC MRPL18 AAAS ARRDC3 TMLHE SHROOM3 PMPCB ISX TBC1D22B FGF20 PPHLN1 MEIS3 GAPVD1 FBXO40
LYPD1 LOC110256581 DHX58 CNST FGF21 S100PBP SLC24A3 CCDC170 SNW1 F1RQ46_PIG PDPK1 SAG TULP3 CALHM2 NOS2 TFAM IFI35 GPR83 THUMPD3 NECTIN3 KAT2A ZNF182 TMEM234 DHX35 PAK1IP1
SLC36A1 NPTX1 RPTOR PLPP6 HELB FES MTX1 RUSC1 GALNT11 EARS2 MRPL48 MCUR1 VRK1 FAM120B KCTD2 BNC1 GRHL2 CRISPLD1 IMMT GPATCH2 LOC100156142 IFNAR2 TEDDM1 ERN1 SPATA18
BTG3 IPO4 GARIN4 MTG1 OR52J3 MIR429 NIPAL1 SYN1 TBC1D9 CGN MON1B HAX1 GGT1 CNR1 NEFH NEB EDARADD MPP7 THEMIS2 HSPB8 PNPLA3 LGALS4 SLITRK3 BAZ2A XRCC5
PHF14 ADAMTS3 GSTCD SMAD7 SPICE1 TOM1L1 EDA TTC39B ARPC3 F1RXJ3_PIG TMEM106A RFX5 CD22 DNAJC13 ADCY3 STIP1 SRD5A1 IMMP2L KSR1 CEP76 EXD2 KANK1 BTC BANP NIPAL4
LCN15 PSMD12 SLC67A2 PCYT1B NOS3 TAF6L PCSK9 LRRK2 ADGRG5 DPM2 TAMM41 HLX ADGRB3 FLNC SYNDIG1L GZMM PRIM2 NTHL1 PRKAA2 CEP89 MRPL12 WDR3 TMCC2 ZSWIM8 ZFP30
PSMD9 KMT2D LOC100519177 SEMA6C DDX23 ACBD6 ST3GAL1 KIZ RASGRP3 NKX2-3 ABCF2 SHARPIN INO80B ATP6V1C1 CCDC120 LOC110258963 RAD54B GALNT5 TSPAN5 SPTLC3 KCNC4 BEX3 ACOT13 ZBTB33 ADORA2B
CMTR2 MRPL43 ZNF7 MTCL1 ESRRB GRIP2 CBX8 MIR99B AIFM1 SGSM3 SLC38A4 SPMI PLD2 ARHGEF15 PPFIBP2 APEX2 STBD1 PPTC7 AP2S1 TBATA CRYBB2 FUCA1 CEP290 FAM3A F12
CCNB2 DBNDD1 LDLRAD1 CAMSAP1 PHF8 VANGL1 DNAJC2 DYNC2I1 GPR15 I3LP47_PIG KMT2B PHTF2 DDX56 HMGCLL1 PPM1M PPY RBM42 CD69 UQCRC1 MAPK8IP3 LOC106507488 ANAPC15 OXSM SLC35D3 SYCE1
ZNF326 LMO7 RAP1GAP RDH11 LOC100513800 TRIM21 LRRN2 MRPL52 CHFR CHD1 RPAP1 ACOX3 DDX60 SGCG MAP3K13 TMEM198 DIAPH3 SNRNP48 ARL8B LOC110258900 LOC100516454 ETFRF1 CDC42SE1 GPAM CLDN11
DRD2 TMEM102 MPHOSPH8 PLCD4 MANBA PRPS2 NUDCD3 PCGF5 TREX2 SKIL HYKK F1SSN1_PIG SPART LOC100513557 GPC4 OR4K17 EMILIN3 CCDC177 NPY4R NPAT FBXO42 SHPRH PIGZ ACER2 KATNB1
CBLN2 CNR2 KCNG4 REV1 TBCK DDX1 LOC100625111 KAZALD1 PALM2AKAP2 SYTL1 FBLN7 LOC100520442 SPRTN PTPN7 IGSF11 ASCL4 ZKSCAN8 ADAMTS20 PPP1R9B RIPK2 SLAMF7 CPNE4 WNT2 DCLRE1B STYXL1
NOLC1 AXIN2 ATG3 INTS7 OLR1 NEU1 JADE3 GGA2 MACROH2A2 CLDN18 FARP2 CPNE5 SMS MACO1 MTA3 HMX3 USP40 KLHDC8A IQSEC3 RFX3 LIN54 SMYD5 DOCK5 PAPOLG PAMR1
LOC396795 TRMT2B TES ITIH2 CINP VASH2 RAD52 INTS5 SORBS3 DTWD1 LONRF2 HSDL2 MIR196A-2 SLC15A2 RDH5 IL15 WDR12 ACAT1 WRAP73 ACYP1 HAS2 MYH7B VAMP2 PACC1 PVRIG
EGLN3 RARS2 FAM217B KLK1 MAFK PRM2 CHRM5 GRM7 ZNF438 ALDH16A1 SUPT3H AMFR PRRC2B KIF18B GCAT ABCF1 SCN1B NIPAL3 ENPP4 TP53BP2 TCEAL4 SLC25A27 CREB3L4 HEPACAM2 CDIP1
VPS13A BLMH DUSP26 EME1 PAQR4 GRK7 RBM18 NELFB REXO1 PIMREG RTP1 XPNPEP2 MICU3 ADAP2 LIF BRPF3 IRGQ ALKBH8 TRAPPC12 CTNND2 ABCG1 HOXC13 CAVIN4 CLN6 DNAAF5
MAP3K6 LOC110255221 COG2 SART3 SLC25A24 BRAT1 MDK FTH1 SLAIN1 RCC1L ZNF366 NYAP2 PPP1R1C LRRC4 AMIGO3 TMEM230 GSDME SAMD14 LMLN UGP2 MOXD1 HOXA9 LUC7L PRPF4 MRPS6
TAS2R9 ZC3H3 MIR100 DDX31 ALG14 PLXND1 RFC4 ESRRG LOC100157950 YKT6 PIP4P2 SUOX TNK2 CDH24 HMGA2 PWP2 PTGES3 POGLUT1 MIDEAS EID1 RNF157 PCMT1 LHCGR SIRT1 C14orf119
CASD1 ZFHX4 ADCY2 METTL1 ABHD17C AKIP1 RAF1 TMEM270 ACTA1 LCN6 PNOC NTNG1 TBPL1 RCN2 IGFN1 MOK ZIC3 LYPLA2 MAST2 STAG1 EDEM2 CAND2 PAFAH1B3 PLCB2 AGTPBP1
GNPAT SUSD4 DDX21 EFCAB14 THAP3 FAM193A GMFG FXR2 SOCS7 ABITRAM CGREF1 GMDS TRAT1 C1QTNF3 MYO6 MARK1 ZNF205 C2orf73 BAX SLTM ZNF787 RMDN1 NLE1 TRIP6 STK3
LOC100153913 TCHP KASH5 ADGRL3 NEURL4 TADA1 UBASH3A TMEM192 LOC100516039 EPHA2 GLMN TRPC4 VLDLR SIM1 KIAA1614 GREM2 STS-2 RLF ATP6V1B1 LOC100515166 CEP131 SUPT6H MYO5B KIF27 HMGN3
ANO9 PLCL1 CYP2U1 CHM DUSP3 GSC ATL3 INO80E APOBEC3B ALX1 SPACA4 SLCO1A2 RWDD1 VIPR1 INSYN2A NMUR1 VWA2 CCDC88A AAGAB MTOR RBM41 ZNF34 LYN NMT2 NEURL3
MRPL1 SPCS1 CREB3 EXOSC8 TLK2 LOC100154405 CYB5R1 SLC35B2 NR2C2AP ADI1 B3GALT5 VPS37D PDE1B CD19 CYTIP RABGGTA RNF5 PPP2R5B STOML2 RRAGC CYP2B6B COASY ECD OXT PHYHIPL
RNF141 DOP1B STX6 PLIN2 SELP SPSB3 FUT2 MCM3 RUVBL2 SRP9 KLHL1 CNTROB ZDHHC8 UBE2QL1 MFN2 ATAD2B UBR1 KBTBD7 PSMC6 TMEM109 CLPTM1L TDRD1 CLCN6 FOXB1 RASSF5
POLG MTREX HOXB6 TBC1D16 MEPCE SLC33A1 PRSS36 CEP104 A0A287BGX5_PIG TUBGCP4 LOC100155267 NEURL1 SEC14L2 DTX3L PNPLA1 VDAC1 DNAJB4 ZNF18 PTPRJ BAK1 ELOVL1 CCDC51 BBS4 CRTC3 IMPDH1
CFAP97 PYM1 POFUT2 STRIP2 NDRG2 FAM177B IL34 LOC100523805 PARD6B CLDN19 ZFYVE26 ETV1 LOC100621423 SYNM MRPL10 GPRC6A A0A5G2Q838_PIG NGLY1 TDP2 ZBTB8A HAPLN3 VRK3 HOXA13 CCR10 UBE2W
KDM6B NOB1 UBE2D4 KLHL33 DRAM2 THOC6 NOL6 RGP1 HECTD3 ATP5ME CEP85L DQX1 AASS GABRD PAG1 MBOAT7 MAP2K5 ARNT2 PEX13 SLC35H1 TRPM6 PPP2R5D COL4A1 TST NEDD8
TAB3 DHTKD1 PRSS57 UTP25 PSD E2F1 RHOBTB3 GRAMD1B BCORL1 SDF2L1 SVOP ATP5MG CSMD2 ARHGAP45 RNF7 PPEF1 CD48 DEFB114 SERPINA3-2 SERPINA5 SLC25A32 OR51F1 RBM19 CFAP70 F1ST22_PIG
VAT1L PPP5C PLEKHA5 NCOA7 KLHL29 NEK6 SLU7 NDUFA10 KCNU1 KATNA1 A0A287BI91_PIG RNF40 EIF5B UHRF1 SLC10A2 FAM209B ZC3H12D ODF2L TRIM27 RHBDD3 TRIM7 KYNU LOC100511675 SLC35F5 ARL4D
LOC102159067 OR51E1 NRIP2 SIGLEC15 MOGAT2 MYOC CELF1 IL9R HAUS7 KCNA3 CBLN4 HMX1 POLR3C HDGFL1 NSF INPP1 MT1A DMAP1 BCAS1 PACS1 COL16A1 SLC28A1 DPP10 CPOX DHX32
CD79B PLEKHA2 ALG13 NALF2 CASP10 DBH KANSL2 FAM3B NIM1K PACSIN2 DYNC2I2 MYO1G SMAD3 GLIPR1 A0A5G2QKY7_PIG PHTF1 GFER ARHGAP30 TTC36 ABL2 PIGV PRXL2C UBA6 FHDC1 SRM
CD8B MICALL1 CFTR OR6K6 KIAA2013 COX7C LOC100152712 TXNRD3 LOC100522147 DISP2 SLC47A2 ZMYM5 BNIP1 TBR1 RASSF4 SLC24A1 PIGN NMRAL1 PRKDC AKIRIN2 NDUFA8 RIPOR2 FAM25A PANX1 EIF2B2
POLD1 POMT2 KLHDC9 SV2B I3LAM0_PIG EXPH5 SGMS1 GJB7 KCNK15 LSM14A SASS6 BBS12 HOXB1 DYNC1LI1 UGGT2 OIT3 PHLDA2 KCND3 PLAU RHEB GRM1 KNDC1 SS18L2 ZW10 GMPR2
LRP8 TEX44 SERTAD1 TMOD3 ENTR1 DSN1 LOC100624683 LOC100516084 GPATCH2L SPAG1 RNF145 F1RWE6_PIG TRAPPC14 PFKFB2 CARS2 CALML5 EIF2S1 EVC SPNS3 PLEKHA4 A0A5G2R0P8_PIG NBAS SLC49A3 YLPM1 VGF
GRAP2 OBI1 MIER1 THG1L NAPB TOX3 MEIS2 ZNF280B EYA2 SLC66A1 USP49 USP47 ZNF2 F1S501_PIG SEMA4C SMIM15 ADAT1 LMX1A MASTL TLL1 KLF1 LOC100736569 ZBTB7B SUV39H1 PRSS53
RRS1 FOXM1 PDE4B COX17 CLIC2 HTR6 CSRNP3 COP1 ZNF770 LOC100520313 FAM149B1 DEF6 SLC25A20 SRSF12 TRIM35 CISD3 STK40 SLC1A7 CHMP2B IL10RA NIF3L1 PLPPR5 DNAJB12 MRPS18A SDAD1
LIPM NEK4 KIF21A SH2D1A RAPGEF4 A0A287BDN8_PIG XKR4 ANKRD13B DENND2C CEP97 SLC25A53 QRFPR MIR2411 SLC22A23 RWDD2A A0A5G2QE41_PIG SOST SLC35E4 CNMD F13A1 ABCC3 SMAD6 ZFYVE9 FBXO41 BAP1
DIPK1C ADIG USP13 MED10 CKAP2 ABHD14A BCOR POU2AF3 LOC110255326 OTUD4 FUNDC1 LIMS2 PTGS1 CPSF2 TSTD1 NTN3 GTF2B SP9 BEND4 OR6K3 LOC100156119 DNAH10 SLX4 ORMDL1 NOC4L
A0A287BKK9_PIG CASP8AP2 MAP6 SOX21 WDR19 ABHD6 RUSC2 RBM12B NCKIPSD PMM1 ABCA1 PRKRA MCF2 CARM1 BCAM SYCE2 GGA3 MRPL46 TMEM158 LZTFL1 XRRA1 LOC100158167 CEACAM18 TUFM ADPGK
ZNF541 SNAPC3 BSX TREM2 OSTM1 MYO1E SEZ6L ALPK2 SDC1 SLC25A40 JPH2 KRT10 ISG20 LRRC63 LSR BMS1 TRAF3IP2 RPF2 LARS2 SEMA6A DAZAP1 STX18 HHIPL1 DSCAM MFAP3
MRPS18B TBC1D14 PDZD7 URAD PIR SRL TAF1B TMEM154 SH3BP5 DTX3 LDB3 NKIRAS2 CDC42EP4 HSDL1 RSL1D1 TEDC2 COL4A2 ZNF792 BAALC SECISBP2 PGP CASP9 CAMTA2 CACNG5 LOC110258217
RNF121 PTK2B PGLYRP2 DCTN3 BMP5 GRAMD1C TLDC2 TMEM200A TUBA8 LOC100517129 KMT5A TMEM117 PI3 TCTN3 SGTB PILRA HOXA3 RNF182 WDR35 RHOT1 CUX1 CRY1 FAM135A MDFI SEPTIN1
TINAGL1 OR2S2 USP43 LOXL3 B4GAT1 CMKLR2 POLN K7GLM8_PIG TFAP2A SLC19A2 CMPK2 PDCL CFAP52 ESCO1 NELL2 CHST7 PRDM6 DYRK2 PTGR1 IL18BP CFAP157 EPB41L3 DHRS13 TMEM62 RPL22
GSDMD FFAR1 LOC100525471 ARPP21 MTERF3 HCST TNFSF15 SLC16A12 GDF2 TMEM170B NCAPH NPHP3 CYB5D2 KCNG1 ECHDC3 CDK11 RAB4B PPM1L UCK1 CPN1 LOC100152566 PDGFA CCT6A SHOX2 FAM53C
PAQR3 FOXA1 ZNF385D CLEC1A MRPL3 TWF1 USP2 PRSS21 LCP2 KLHL5 METTL2A TMBIM4 TMPRSS6 CCDC82 SAMD5 RBM23 RASSF10 SEC22A RABL6 C2orf88 LANCL1 LRRC24 GCC1 CENPC PM20D2
ZNF711 ANKH CENPA WFDC3 BLM GTPBP10 MYO16 SMC4 GALNT18 C1QTNF12 XIRP2 AS3MT DNAJB9 LIN7A CXXC5 HAUS5 GLRX5 ARID5A ABCB1 P2RY1 RBPMS MIR181C ADPRS SREK1IP1 UCHL1
CARMIL1 CDX2 ACSS2 IAH1 GLRX3 DPF2 SGF29 PTGER3 ZNF662 EIF2AK3 OSGIN2 CCL17 COMTD1 FST RBFOX1 GNPTAB ARF3 GALP LOC102158088 I3LQ36_PIG MNMIP1 STK32A OSBP2 GADD45B TRUB2
ANLN TENT5B PRRT2 UGCG ZNF250 TRIM14 XPO4 GABBR2 TCTN2 MSRB1 SLC24A2 LOC110255204 LOC102165149 PREX2 PRDM5 NUDT18 RBM14 MIS18BP1 BLOC1S5 SYT11 TIMM21 FAM78B SLC32A1 MAP3K8 KCND2
MTPAP METTL24 CCDC24 FANCG LOC100520991 GABRQ TUBGCP3 C5orf15 CFAP184 MRPL38 MCRS1 ST6GAL2 IGF2BP1 LYSMD4 MPLKIP GAA MTHFD2 WDR70 POU3F4 LOC100516963 TXNRD2 SMURF1 PRX MON1A TCF15
TMEM86A CPSF4 ELL2 MRPL47 SFT2D3 BMI1 CHST15 WNT16 ZNF213 POP4 LOC100523670 JUNB TAF11 BPIFB2 BAZ1A ATL1 POU3F1 SCAF1 ANKS1A FGG WAPL AP5M1 GATAD1 KIF11 NUDT16
COL27A1 KCNMB3 FIGN MESP1 C2CD2 HOXD4 IER3IP1 FKBP4 FKBPL XRN2 TSPAN6 GGACT F1RI37_PIG STARD13 ELAC1 METTL25 PHYHIP RILP STRA6 MFSD8 MED25 RHEX CERCAM OR51G1 SOX11
INTS8 SIKE1 NUB1 RETNLB SCRT1 KIFC3 ELAPOR1 ELAPOR2 EFCAB12 FBXO24 HEATR1 LOC100513259 POLDIP2 TEX14 A0A5G2QVQ2_PIG REM2 EMILIN1 CCDC9 CNTN6 SOHLH1 SCUBE3 ssc-miR-155-3p CSPP1 AMMECR1 FUT9
PKLR ICE1 FLT3 CHEK1 ZDHHC1 RRN3 DHFR MLXIPL RIPOR1 CSGALNACT1 MYBBP1A SEC23B PALS2 KRTCAP3 METRNL ZC3HC1 LOC100523420 CNTN5 MSC KLHDC7A DPP3 ARHGAP4 DCHS2 CLEC11A SIM2
XPR1 CCAR2 KIF3B ADCY6 GPR108 LOC100738083 LOC102165484 RELL1 ATP1B2 LOC100513863 UBOX5 ERBB3 HMGCL ARID1B TGFB1 PASK MRPL45 LOC100514671 QRICH2 RIC8B PKD2L1 P2RX2 CHDH DBT TMEM114
NT5C STMN2 ROBO1 SCAND1 SERPINB8 NECAP2 ACSM5 LBP TOR1AIP2 MTHFD1L CEP41 PTH2 GTF3C6 IRS4 TMEM44 ZNF45 SCML4 CARHSP1 TRIM62 LOC100152003 SLC24A4 KIF4A TBC1D17 IL21R SETD1B
MINDY4 TRAF5 VCF1 LOC100622424 FGF18 C1QL2 SPATA25 ATP4B LOC100620532 BARD1 TTC14 TMOD2 GRAMD4 VPS8 PTRH2 ZSWIM9 BHLHA9 LMTK2 FXYD3 SDSL LOC100515643 GLA HOXB5 COPS7A C12orf49
ICMT DTNBP1 PRPH PHLPP2 VPS52 STX1A VSTM2L RFTN1 DZIP1L ST8SIA2 THOC7 SNPH ELP5 SMG5 TMEM54 TMEM42 ZNF648 LOC100513291 DISP3 PRSS22 IGSF1 PPIP5K1 GHRL SEC31B CDK8
FARP1 SLC22A6 TOPORS DNAL4 P3H4 BID BTBD17 EDC3 DUOX1 DTX1 ZNF646 BLVRA TRAPPC13 RILPL2 LOC100624085 RHBDF2 SNCA BEX1 ATG2A CGRRF1 TMEM222 INTS2 SHISA2 TFR2 MX2
RENBP ACKR5 PPP6R2 EBP NT5E ANGPT2 STAC2 GSKIP ACADL CDC40 ARHGAP28 KIAA0754 FOXA3 CDPF1 THNSL2 UTP11 CCDC33 NFATC4 FAM81A SLC12A5 PTPN5 NTM ANAPC10 IFT54 IFT22
LGALS2 CYP2C293 GCC2 KIF24 SKOR2 NUP133 LMTK1 JMY ACTRT3 ARHGEF1 LOC100515784 ZBTB26 HAND1 HACL1 PEBP4 RBPMS2 I3LA07_PIG SELENOO DNAJC5B SLC25A21 USP11 B3GNT6 GAB3 FAM20A ARL6
TREM1 COL10A1 PDCL3 LRRFIP2 TSTD2 TARBP2 C12orf65 DHRS4 SEPHS1 NDUFB5 OR10A4 PTH2R LMBRD1 LOC100153093 PLCG2 TMEM183A CENPK GPR183 ADCY4 SLC30A8 SLC6A12 UBE2T KCTD17 C1RL METTL4
SRRD SCUBE2 PSMA3 NAA16 TCEA1 ENOX2 ARHGAP25 EIF1AD NLRC3 CYP4V2 GRIN2A ERCC6L2 ZNF79 DMRTA2 CEP20 P3H2 TCF23 KPNA7 RPL17-C18orf32 USP5 REEP6 SH3GL2 ZNF174 PTPRU LOC100513817
ZNF268 ZNF274 COPS8 NRL GDF10 ATCAY GPSM3 FGF8 EMID1 HENMT1 MTF2 PALS1 GPHB5 RPS15 STUB1 PEX12 RAP2C LHX9 LGI2 ZFAND2A MED24 SIRT5 SUCO PLCD3 UBE2B
SH2D6 USP54 BLTP2 CLN8 COL28A1 ACOT9 CNTN3 PARP11 LRRTM4 STXBP5 UFM1 CDT1 NSL1 TMEM65 GCKR ALG2 PCK2 IQCC TASOR2 TAF10 ZNF613 ANKRD42 PFDN6 KCTD7 GPR55
TBC1D1 NUP42 C9orf116 LHX2 ANKS3 HECTD4 CYB561D1 LSM3 TMEM266 CAV2 DSE HYAL2 DCUN1D4 DOCK2 CCDC188 SLC35A2 CTNNA2 SH2D4B HSD3B1 DCBLD2 CIAO1 WDR91 PRXL2B UNC5D TSEN34
LHX4 CPEB1 CORIN UNC5A DENND2B RASL10A ATP6V1H CNIH3 ALG12 E2F7 MRPL20 HEATR5B PHYHD1 MSANTD2 PEX6 A0A287B4H3_PIG NKAP ERI2 SNRPA1 UNC13D KIF1A TRIM65 ATAD2 RBP1 DCAF12
KAZN LOC100515044 GJD4 AGMAT ATG4C MYPOP RANBP3 ARFGEF1 ZNF76 CTNNBIP1 KHNYN USP45 GSG1L2 PTPN23 OR51G2 HTT PDIK1L NKX2-5 HCLS1 KLF8 RSAD2 MRPL13 A0A287AW63_PIG ENTREP1 KCNH2
CCKBR THAP9 SSTR1 SLC8A3 MAGOHB STRBP ZNF287 CLCC1 C18orf25 GANC OGFOD1 ROBO4 MGAT4C CBR4 PPL RXYLT1 KCNB1 RNF115 CARD14 SCFD1 ACKR4 SLC35F1 PHB2 TMEM178B LOC100157391
USP38 CLDN14 ADCY10 AARS2 FHIP1B DCTN5 SLC25A47 SRGAP1 MKRN2 NTPCR NUP153 SLC16A6 A0A287AZS3_PIG TBC1D20 DCPS TMEM68 A0A5G2QSM7_PIG TMEM25 GMPS FAM174B BICD2 DNAJC16 DPF1 ID1 HSD17B1
CTRL RAD51AP1 GBE1 BDH2 ELP1 STYX LRRC8C CRTC2 GUSB DHDDS TSPO2 CBFA2T3 FAM234B NEBL TNIP1 SLC35B1 GOLGA2 JMJD6 OR6N2 MYLK SNAP29 RAB29 UTP4 ENOSF1 ASF1A
AK1 SMG6 FEZ2 ZBTB18 CALCR TMEM115 HTR2A RFLNB OASL ELMOD3 DDX42 ROM1 OR6T1 IL15RA TTC5 DNAJC18 IFN-DELTA-9 OVOL1 SERAC1 RIC1 TMEM132B SFI1 C2CD5 OXCT1 OLIG1
TRIM4 RUMY1 SSU72 ESCO2-2 IRF2BP1 ART1 LOC100511945 NR2F1 ARHGEF11 TCHHL1 LOC100525729 GRTP1 OSBPL10 ALDH2 DOLK EGFL6 IRF1 AFG2A SLC44A4 KAT8 MYCN APH1B RSAD1 C7orf50 BTD
HEY2 ZNF277 NUDT5 MARVELD2 DUSP4 CHADL CEBPE GALNT16 PYROXD2 OPRK1 LTN1 ATXN7L1 RAB11FIP1 ASTN2 SP4 ESPN LOC100153925 GPD1L DGUOK GLI4 MMP27 FBXO3 KLHL14 WFIKKN2 DEFB1
SFTA2 SYTL2 GPR6 CTNNBL1 ARL4A TNN AMOTL2 CLDN6 GC PIAS4 GAST MYBPC2 SLC5A8 SIK1 PRDX3 C8G GREB1 GFOD1 C3orf18 P2RY13 ISG20L2 PROX1 MYH7 APLF PDYN
CASS4 GRID1 UNC45A OR51C1P NUBP2 RPP25L LOC100736607 MCCD1 ARPIN FMN2 DHRS1 MED27 ST6GALNAC6 PRR15 ATP1A4 F1RNR1_PIG SCIMP LOC100737069 LOC102165928 GNPDA2 ST6GALNAC5 ZNF215 RPRD1A HES6 GLRB
IFT43 HYOU1 SEC61A2 PPP1R26 GDPD2 TERF1 MLN MCM8 LOC100522401 SLC75A1 AP1S2 EHBP1 LDLRAD4 LOC100736743 NSRP1 SARS2 TTBK2 MASP1 MIB2 RBM15B ENTREP2 MSI1 TBC1D12 COQ10B C11orf53
LOC100522145 PARVG ACTRT2 CACNA1D SV2A SLC35F2 MIR98 HHEX PPP1R10 CDK3 TMEM52 ZSWIM5 TRHDE PARP12 MAPDA PNO1 BICDL2 C4H8orf33 CA10 SLC52A3 FILIP1L MYT1L ABCC1 NAA35 HTR7
FAM131C ZNF134 PARVB PLEKHG3 ZBTB8B MAP4K1 ADORA3 HSF1 SOS1 MPZL3 SFTPB DUSP2 MIGA1 UBR3 CNIH1 LIN7B ADNP2 BEST1 NNT EXOSC1 KCNJ14 AKAP7 SNED1 STAMBP RHO
NDUFB9 NDUFS5 C1QTNF7 NOPCHAP1 CNTNAP5 MAN1C1 CYP27A1 MPDU1 GAREM2 TLR8 TNFRSF1A PHKA1 LRRC8B KRT75 TM4SF18 CACNA1I SPRY3 UTP3 PRKAR1B FOXI1 PRKD2 PSAPL1 WHAMM SCO2 STEAP1
RALGPS1 ARHGEF40 NRG3 USP21 RPS6KA5 LEMD2 GATA2 BRINP2 NUP54 SYT9 L1CAM MINAR1 HEMK1 MYC MTF1 ABHD15 SLC5A1 E2F3 AMER1 B3GALT2 PSMD10 PANK1 ABCB6 APEH RNF123
CATSPERG BIN3 EIF4E2 GON4L MRAP2 GGT6 ZAP70 WDR75 NME3 DCLRE1C SLC35E2 COX18 VSIG10L MMP19 RIPK4 LOC100157581 RNF222 MAGI2 MRPS5 TGS1 TCF7L1 TMEM145 AMZ1 NDUFS1 ARHGEF7
SYPL2 NDUFB6 CHRD CPT2 DDX52 DDHD1 LRRC32 A0A5G2QZE0_PIG SUMF2 CRYBG1 LOC100519659 ACAD10 PIDD1 MIRLET7A-1 C5H22orf23 MAP7D3 LOC106506965 GALNT12 AQP3 LOC100525476 LOC110258855 DNAJA3 GSTK1 RABGEF1 UBE3A
IKBKB SEC16B PXYLP1 ZPR1 MRPS17 RNF151 A0A287ALR0_PIG A0A5G2RNA6_PIG SNAPC1 SHE GLMP DCAF8 PLD4 ASB13 CTDP1 A1BG SCCPDH ADK GREB1L ASTE1 VPS26C ZNF629 BCL11A CDK1 AKAP9
OCSTAMP LOC100153094 PHF10 OR6P1 SH2D3C LRRC1 GNL3L GNLY ARID4A LOC100512945 LOC100517524 ZNF536 WIPI1 TTC39C ARHGAP15 STEAP3 GK5 UBR2 TEC COPS9 POLR2H PSMD6 TNPO2 POLI XKR8
DDX47 MAU2 BROX RTF2 CD300LB CHORDC1 PLK2 CCDC66 SCIN AIG1 TNFRSF17 RMC1 KRT5 ABCA3 GPATCH4 PRSS56 LOC100621521 ZAN TRPC3 C1orf112 ECHS1 THAP5 HIGD1A AP1G2 SLC4A7
SPAG8 LOC100512926 LOC100154179 WDR62 KCTD10 CASZ1 PCYOX1L PFKFB4 TRIM24 LOC100522088 SLCO2B1 DUSP5 MIR1285 MIR34A CELA2 ZNF428 PNP PLEKHO2 ISOC2 TRIM68 TMEM150C DNPEP MVP DGAT1 MLIP
PLLP ZP4 PPP3R1 RIPPLY1 CEP135 LOC100521825 CAPN3 LRWD1 WRN ACOX2 TDRKH FRMD3 SUGP2 PTPN3 COL26A1 CDK5R1 PIP4K2C TC2N ELP2 RFC3 EVL SRXN1 FCMR RARA TJAP1
KDM7A STX12 LITAF PFDN5 NOX3 IFRD2 WNT7A CIAPIN1 PIF1 AP3M2 ADGRF5 ERBB2 IL1B MIR187 MAP7D1 ALG5 POU2AF1 SEC61G PYCR2 CLRN3 ESR2 SNX20 EMC8 TIE1 PKP1
CD28 URB2 EBAG9 RNF111 TBX2 CAPG NDUFAF3 CDK2 GGNBP2 PRPF39 DPCD CNKSR3 DOCK11 NPTXR OSBPL7 APPL2 ATP6V1D ASB15 JPH1 ALOX15B TUBGCP2 ZMAT3 CENPV TNFRSF4 TRAP1
NAGPA CHST12 CBX4 CADM4 PENK CCDC14 DET1 OMA1 SLC66A3 ZNF576 CFAP73 DYRK3 XCR1 ATG14 RACGAP1 ANKS6 LIG1 SERPINB1 DECR2 FFAR4 OSR2 LOC110262260 GORAB POGLUT3 UPRT
OGFOD3 DLL4 TM6SF1 RNLS WDCP HSPH1 MEGF8 TMTC4 RFC1 CSF3 MDFIC PCED1A TBCCD1 UROD TMEM177 KRT82 TMEM45B CTBP2 SYNE3 DNAJC7 ALDH5A1 SLC16A13 SNAP91 PRICKLE3 NOS1AP
GMPR THUMPD2 HSD11B2 TESK2 DNAAF8 KTI12 PPIL1 LOC110259265 CDC25A PLPPR1 GOLT1B FOXRED2 F1RXJ8_PIG PDK2 DPYS SLC12A9 GPR37L1 PGM2L1 B4GALT2 CAMSAP2 SLC35B3 KCNK6 TRPV5 ITPRID1 MAP1LC3A
FOXF2 GPR12 PCDH1 ZNF185 HMGB2 MKRN1 BST1 GOT1 RELCH ARHGAP42 P2RY14 MS4A12 TTC23 METTL21A C9orf72 HMOX2 KDM3A SLC25A26 HK3 MED17 EIF4ENIF1 RIMBP2 PDE9A DONSON CD44
WDR90 CFAP20 PARP3 TMEM170A CAPN7 EIF3M PLA2R1 COLQ MTMR4 HMGXB3 RIMKLA VGLL4 DDRGK1 ADGRL4 PUS3 LOC100518616 SPG21 TMEM51 NEK1 ATAD3A EPDR1 ZBTB3 CCDC60 CDH6 GALM
LOC100516817 SUCLA2 KTN1 LOC100157169 GUCY2D NXPE3 KIAA1958 NEFM TLR9 IMP4 TMEM151B CLSTN3 LOC100520342 MDGA2 CHODL YEATS4 PREPL ERMARD SH2D7 YDJC SOCS5 REL BMPER A0A287ATV8_PIG PLA2G6
RBM17 MAP3K12 TGFB3 GTF3C3 CCL3L1 MRM3 USP32 POLE3 BLTP1 LONRF1 NUDC CDH23 ssc-miR-708-5p DUSP16 SEMA4A CITED4 LMX1B NHLH2 TSR3 MIR551A PIH1D1 LRRC40 DIPK1B IL18R1 A0A5G2RDH0_PIG
PRDX4 RRM2 GON7 SLC25A12 RNF122 PPP1R13L AP1S1 LOC100523913 SACK1F CAPRIN2 PLAA ANK3 TOMM40 NELFA NR5A1 RGS4 KATNIP PEF1 FAM20C PPP1R35 SCNN1D TCP11L2 SYT13 HNF1B LOC100157987
LRIT1 WNT3 BOLA3 PITX3 BTN1A1 MSH5 C7orf25 DMXL1 TLE3 LOC100737912 NEDD9 LOC110255360 ARHGAP27 SYMPK ARHGAP23 USP18 MIR95 TIAM1 ONECUT2 HS3ST3A1 PISD ZMPSTE24 PPP1R1A HYAL1 UNC50
GDF9 CRACR2A MAST4 WDR38 HOXD8 PRKAB1 COL15A1 CFAP58 IFI44 TMEM67 TFCP2L1 NUP107 SIDT1 MMS22L SLC13A4 THAP12 PLCG1 CABLES2 CASP3 IFN-DELTA-5 FAM171A2 RNF135 LIAS KCND1 CRYGN
CCDC90B GUF1 ARAP1 WDR25 TGDS NRIP3 HIRIP3 GPX2 PKNOX2 CSAD GALNT15 LOC100512873 HEXIM2 GJD2 VSX2 C3H16orf96 EVI5 CCNQ NRARP CARD19 FAM76B ULK2 SLC35F3 NFKB1 BANK1
EFCAB7 TFPI NCLN CALY RAB20 CDKAL1 PSMD3 UBE2C CHMP4C TXNL1 IL22RA1 SFTPC CELA1 SFXN4 CLK3 NENF CHN2 TUBB2B PHB1 KLHL20 TAF4B DNAJC27 ZNF26 ACAN MGAT3
PGM2 TMEM128 GTF2H3 ZNF830 ADRA2A DDN SBSPON SPRYD4 EIF3J GPRC5B LOC100155678 BUD23 F1S6S2_PIG KLHL2 SMPD2 WWP1 GRID2 PRR35 GET1 USH1G GTF3A SH3GL3 ADAMTS16 RBM48 CKAP2L
GSX1 COL4A4 TMEM260 SUN1 JMJD7 PUS7 PCGF3 MIR146B INTS6L LOC100155138 ZKSCAN4 FXN TAC4 POLR1H LOC100512976 ZC3H4 PPM1J PFKFB1 WASHC1 TCAP DEPP1 KCNC1 SPRYD7 TRIM72 PHF1
MICALL2 OCRL EXOC5 CES1 LOC110259006 GRIK3 LOC100624226 PRRG2 ZNF143 UBD OGG1 LOC100516036 ERCC8 POMT1 A0A5G2R9S5_PIG MINDY1 NFATC2IP ZNF23 NRBF2 PECR RBBP8NL P2RX6 PAPPA2 BCL2L13 VPS33A
FASTK GH1 KCNQ5 TMEM181 LOC110258631 CHCHD10 TACO1 TRPM3 FSTL5 PRDM12 NLRP7 SF3B6 ZBTB2 HSF2 C14H8orf74 FRRS1 PPAT NR2C1 MYL2 LPCAT1 RHCE STC1 MTIF2 DUSP15 MTRR
SYNJ1 MIR323 FAM110B ESF1 PPARA ABCC2 PM20D1 MMGT1 LHX8 FTCD AVP C7 USB1 NGDN NARS2 PWP1 PNLIP KISS1 CTCFL SCUBE1 ATOH8 RFC5 RBFOX2 NXT1 LOC100154723
CYP51A1 KIAA0408 PELP1 MCHR1 SOCS6 TRAF3IP3 GAN SPTLC1 ADARB1 VCPIP1 DMRT1 NUTF2 ATPAF2 PDAP1 VENTX HPD ADAM8 LOC100523624 TUBB1 HSPB9 SCNN1G SCML2 SIRPB2 GSPT2 PRPF31
GDAP1L1 BDKRB2 CRTAP LOC110258939 F1RYF6_PIG SMTNL2 RASA2 CCL11 DCLK3 MAP3K14 TMEM63A ACVRL1 GTF3C5 DSTYK LIN37 GIGYF2 CCN4 MPZL2 PAM16 SCO1 TTYH2 MRPS34 EIF2D OIP5 CYP7B1
BFSP1 EED ILDR2 MRPS11 ANGEL2 IGF2BP3 KMT5B RHBDD1 FRMD8 GTF3C1 MRM1 IGSF21 LY75 HNRNPAB LOC100624109-2 MSL1 ZNF276 UBA7 BAHD1 PRR19 SGPP1 TMED5 STK32C PCDH19 PSD3
INPP4B TRAF4 PCGF1 RASA3 I3LM43_PIG CDKN2AIP COL8A2 SCRN1 TERF2IP DOCK4 MLST8 NEXN SLC30A4 USP37 SELENOT CAPN6 SETDB2 UPK2 KCTD20 PBX3 R3HDML RIPK3 METTL6 PTH1R LOC100524336
OSBPL1A GPD2 LIMD2 DLX1 UTP14A NUDT1 TSR2 CFP GRK4 NEK5 ZZZ3 SPATA17 KLHDC2 RNF20 ANKRD66 C14H22orf15 LCORL VAMP1 ZIC5 ZNF48 NFYA SMPDL3A HSPBAP1 AEN PDZRN4
TAB1 SELL GAD2 PRMT7 STK10 BCL7B OSBPL6 TCFL5 A0A287B8J8_PIG GPR68 FBXL16 LOC100518622 EXOSC2 RPRML CLASRP GTPBP1 TIMM22 BET1 MAGEL2 SPIRE2 CCBE1 CLCN5 IL33 HAUS6 EIF2AK1
LOC100523076 I3LND9_PIG LIN52 SORCS3 COLGALT2 ARL9 SHTN1 TRIM41 PROK1 DNTT THEMIS CAMKV NTN4 MRE11 RAB11FIP5 GPR15LG ING1 POLD2 DNTTIP1 CDKN1A FITM1 LHFPL7 KCNG2 A0A5G2R693_PIG TRIB1
SLC35E3 A0A287BHN8_PIG ALS2 GOPC GRAP CSF2 PEAR1 CRYM FN3KRP HSPA14 SAE1 CCNC PLAG1 LETM2 USP1 NKG7 SYNJ2 MMP7 P2RY6 LCN10 DTL FANCI RWDD4 ORAI2 PTGFR
B9D2 BHLHA15 CAMKK1 ATP5MK WASL ARHGEF10L PCCA RIPK1 MTMR7 EIF2AK2 ERMP1 OR5C1 ssc-miR-28-5p MYCL MYH14 CA3 HS6ST3 GATA4 C1orf210 FGFR1OP2 NPTX2 NACAD ARHGAP20 TMEM40 ITGA2
SLC5A7 FGF6 GPR132 HNRNPLL STK16 KLHDC4 LOC100519674 BOLA1 PPP1R3B ABCB10 HMCES MYCT1 GPAT3 POFUT1 TRIB3 ADAP1 CC2D1B ATXN7L3 MIR103-1 KCTD1 AKR7A2 EXOSC4 FMO2 MRPS25 SPTA1
GTF2A1 SRP54 TNS2 ITGA8 SH3TC2 RBBP9 BLNK VPS54 NIPSNAP1 PARS2 FGF9 EXOC3L2 PIGQ CSTF3 PITX2 FCAMR TBC1D8 MIR504 PROX2 LOC100518301 I3LFU3_PIG SIX2 RGR KIRREL3 IL17RC
TACC3 KCTD11 CHD7 P4HTM CNTN1 NME2 ST3GAL4 BAIAP2L1 TRDN PGAP6 UNKL PITPNM3 CCDC185 OXNAD1 TELO2 ZFP92 C1orf115 NPSR1 RFFL LRPPRC ATP6V0A4 C4orf46 LOC100519710 OR2K2 CDH7
FAM89A NFXL1 GTPBP4 COL13A1 GPR19 ELK4 LDLRAD2 DIO3 NEURL1B HSD11B1L MYCBP2 PARD6G TBX19 CYP39A1 ANAPC11 GALNT9 UBQLN4 SERTAD4 STK24 HPGD RASL11B KY HAVCR1 ITGA4 AK8
SNUPN ADAMTS4 C11orf54 TNS4 KCNE3 PRTFDC1 KRT25 COQ5 NCF4 NAA30 RAB3B C2CD3 TXNL4A RUFY4 IZUMO1R TXLNG MATN1 ZNF777 RCCD1 MRPS35 BLZF1 KCNJ3 TMC3 GAL3ST4 SCN7A
AMBRA1 TAF12 INTS14 TBC1D31 ATF5 SLC29A3 CEP43 ZDHHC7 TEX2 ENHO CEP170B SLC25A28 HOXB8 SEMA7A STC2 MTO1 SMUG1 LRP12 MAPK6 PSMD14 CNKSR1 HPSE2 ACBD5 PRPSAP2 SETDB1
PLA2G1B DUSP28 MAD2L2 POLL SERINC2 MIR652 MIR218-1 PATZ1 OTULIN PDZRN3 TMCO1 CMTM5 DCX ACOT7 I3LN83_PIG NDUFB11 SLC16A7 PTPA NDOR1 B3GALT1 ING3 F1RN91_PIG IHH PHF12 TBX20
ELAVL3 ZNF202 NDUFB1 FGGY UPP1 NEK8 SPOCK1 TP53I13 BZW2 WDR27 CLEC7A HPS5 CEP250 SLC2A7 USPL1 A0A5G2RGZ8_PIG NKX2-8 DHX30 MICAL1 SYNC SLC22A15 PLAUR TRMT13 NCAPD3 RBM24
CCNYL1 PCGF6 ARHGEF5 CLEC19A FILIP1 DDX4 LOC100622780 AATF HAT1 TOX SPRY4 LOC100518052 EFL1 NEMF GALK1 SLC16A10 CD300LG CRLF1 ANKRD61 MGAT5B SCLT1 KRT73 LHFPL5 MME CCDC59
IKBKG ZC3H15 PRKCZ SLC38A10 GMCL1 AMDHD1 FRMD1 JAK2 TIPRL NTF4 ZNF582 SORL1 ADAM21 LOC100523835 COQ8A LOC100157508 LOC100514009 DNAH12 OLFML1 LOC100518442 TTC9C PDCD7 INMT LOC100737816 B3GAT1
CHMP1A GPHN JAG2 UNG F1SUX2_PIG KHSRP POLE FOXA2 MTMR10 LOC100152878 ARFIP1 CACNB3 LOC100519506 FAM170B MYD88 SMN1 ZDHHC23 FAM124A ORC5 PAX5 EXOSC3 REPS2 FRS3 ARHGAP24 G6PC3
RGS2 STEAP4 SYDE2 WNT5A ADAMTS14 MTERF2 TIMM8B GRM3 MC3R MCAM ITK HNMT CRISP2 C6orf62 NPFF CISH VAX2 SGPP2 EPHB6 ALG6 FGD2 ALG1 PCNX2 TMUB2 ZNF655
WNK3 CADM2 THSD1 CKM WRAP53 NAGLU PPP2R3A SLC25A13 STIM2 SH3GLB2 EDN1 ZNRF2 NUP35 NCF1 CCDC92 SYTL5 FCGBP CATSPER2 TGM3 EXTL2 BPHL CELSR3 IFIT2 CROT APBB1
DUSP12 RIMKLB SCN3A FNDC5 TSPAN9 RAD54L2 F1S9H7_PIG LSM11 SMC1A ADAM10 WDR37 OLIG3 DENND11 MPL ASAH2 EDAR PPP1R8 COL6A5 MFSD11 F1RYH2_PIG ATP6V1F TFIP11 JADE1 FASLG SOX9
KRT15 NPL OR51A7 USP6NL ORAI1 LOC106509673 RANBP17 TMEM151A DYNC1I2 EXO5 PRF1 GCLM EVI5L NKX2-4 WNT1 FAM78A EGFL7 N4BP2 CCDC47 KIF15 RABGAP1L DCLK2 RAB11FIP4 ZNF184 AFG1L
NFKBIE SEC14L5 IGF2BP2 MIOS UTF1 KLHL13 FABP6 ADAMTS19 CLDN23 STX4 ZNF674 DOCK10 C12H17orf75 PHYKPL GRIN3A KRT34 NEDD4 CDC34 SMARCA1 CCDC71 CYRIB CELF6 NGB LOC100515562 LOC100622590

Term: inferior vena cava
The venous trunk for the lower extremities and for the pelvic and abdominal viscera; it begins at the level of the fifth lumbar vertebra by union of the common iliac veins, passes upward on the right of the aorta, and empties into the right atrium of the heart.
Identifier: BTO:0002682
Parent terms: is a vena cava
